GGUAGAC
Mus musculus, miEAA, miRBase Seed family mature

microRNAs (2):
mmu-miR-379-5p, mmu-miR-1193-5p
